microRNA set: Bmt2
Species: Mus musculus
Database: miEAA, miRTarBase mature

microRNAs (1):
mmu-miR-712-5p
